viability: decreased (simvastatin)
Saccharomyces cerevisiae S288C, Saccharomyces Genome Database phenotype annotations

Parent terms: is a viability: decreased

Genes whose perturbation gives this phenotype (1):
- HMG1 (hydroxymethylglutaryl-CoA reductase (NADPH) HMG1): null, classical genetics, reduction in viability relative to wt in cells treated with simvastatin PMID:37065823
